Organism: Homo sapiens
Source: Harmonizome dataset TISSUES Text-mining Tissue Protein Expression Evidence Scores
Set type: tissue
Association: protein-tissue associations from automated text-mining of biomedical literature
Measurement: association by text-mining

Genes (1326):
TFE3, NF2, KRT7, SST, C1QTNF8, NELFB, PGR, TG, TP53, PROM1, IL13RA2, TSPO, ENO2, ASMTL, PDGFB, WT1, AKT1, CASP3, ARL4D, HSPA5, KRT20, SMARCB1, MGMT, ODC1, TMEFF1,
HPD, RNF20, MEN1, MET, BCCIP, SPP1, EGFR, ESR1, GSC2, PTEN, BAX, CTSB, NOTCH2, CALCA, MSI2, TLE2, MCRIP2, TERT, PTGER4, IGF1, ERBB2, MTOR, PRMT3, ATG12, SPARC,
STAT3, CD68, AMACR, GAST, EMP3, HSPA8, OPTC, JAK1, ASPSCR1, FBXO5, IL13, BIRC6, TGFB1, CASP8, MKI67, CDH16, BIRC5, PAX8, TEAD1, NOTCH2NLA, AURKAIP1, IL4R, TLE3, GFAP, PLAU,
SSX4, SSX4B, PDZD2, MIB1, B3GAT1, MIR107, ATG3, MMP14, MCM6, CD34, JAK3, MMP2, ATF2, VEGFA, SEBOX, MMP9, CDK6, CDKN2A, RXRG, MIR10A, HSPBP1, FN1, DNTT, CDH1, IL4,
TRIP10, SOX2, MCM4, DLC1, GGPS1, FADD, SYP, CYFIP2, CALB2, MCM5, TNFSF10, BNIP3, RB1, IL6, G6PC1, PRKAR1A, LAMP2, DSP, PRCC, PDGFRA, PCNA, CASP9, SRM, CTSL, CTSK,
COL14A1, FER, TYK2, TFRC, COL5A1, DNMT3B, ING1, PPY, NNMT, EMP2, MACF1, SLC37A4, PIK3R1, NKX2-1, RAD51C, MCM3, FASLG, RBL2, NLRC4, GRN, HES1, RPS6KB1, ALK, MIR10B, CHGA,
BIK, IFNB1, CTSD, KRT5, OXCT1, EPB41, NCAM1, SSTR2, BCL2L11, TGM2, XIAP, USP9X, YAP1, ALPG, GIPC1, ALPL, ALPP, CCNB1, CTSS, NES, SP100, TNS1, CFLAR, APAF1, OSCAR,
CDKN1A, TOP1, ANXA5, BCL2L1, IL1B, CCND1, JUN, TACR1, PRKDC, NFKBIA, TNF, H2AX, CDK2, PARP1, CDC25C, CDK4, FBXO17, HIF1A, FGF2, DIABLO, ATG5, CA9, FOSB, NGF, SARS1,
ING4, HSP90AA1, RAC1, EGR1, RAC3, CDK1, PFDN1, SRC, CDKN1B, P2RY2, TUBG2, MDM2, TP53TG5, TAC1, HGF, ABCG2, ITGAV, ATM, TGIF2LX, MIR21, MIR184, CEP350, CRYAB, LGI1, YEATS4,
HDAC9, TIMP1, PDGFRB, ZNF320, SEMA6B, MMP1, SRSF1, CHEK1, P2RY6, GDF15, CEP162, RFX1, PITX1, P2RY11, PPAN-P2RY11, MIR145, ATG7, COX8A, BECN1, E2F4, CASP7, IFNA1, CXCL8, SCGB1D1, MUC5B,
ATP10B, PDCD4, MAP2, IL1A, TGFB2, CCNK, TXLNA, MGAT3, P2RY14, PRKD2, SC5D, TMEM14A, THBS1, ADCY2, SLC6A1, HRH1, GTF3C5, F2R, TIMP2, FOS, TNC, IDH1, ADAM17, MAGED4B, MAGED4,
PPARA, NDRG1, BMI1, PTN, RSL1D1, RAP2B, RAB1B, MYC, XRCC6, PTPN11, BCL2, SAR1A, CDKN2B, ARF3, SETDB1, PLK1, ADGRB1, RAD51, XRCC2, IGFBP7, P2RY1, TFPI2, AEBP1, MXD3, AIFM1,
LRRFIP1, EIF2AK3, HIC1, PCDH18, CHI3L2, SEMA3B, ST8SIA3, MAP1LC3B, SPAG1, GLB1, MAPK3, MIR221, RECK, LDLR, CUL9, FLT1, ESRRG, ABCC3, SLC2A1, BIRC3, CD44, HSPA4, MCL1, MIR137, GPR132,
HRAS, BAD, RASL10A, ABCC1, MMP24, GUCY1A1, SYF2, SEMA3G, NT5C2, ARHGAP21, FOCAD, ADAM10, SMUG1, GPR17, NRP1, PI15, PLXNA1, ARF4, STAT1, PIK3CA, NOTCH1, ABCB1, SEC23IP, LAMA4, FPR1,
P2RY4, ALOX5, CSTB, ULK1, PEA15, ST6GAL1, SPOCK3, CSF2, MBTPS1, WNT2, MAP4, IGF2, PTPRZ1, ST6GAL2, PIKFYVE, TACR3, WEE1, KAT5, LRRC4, PPARG, CASP6, FURIN, EAPP, GLI1, SKP2,
GJA1, BIRC2, COQ8A, GRP, RPS6, CXADR, LIN54, EFL1, SFN, MSI1, SP1, H3-7, PTPRD, RHBDD1, ATAD3A, PTPN12, BNIP3L, H3-3B, H3-3A, CD177, SHH, ANKHD1, GUCY1B1, PARP2, PTGS2,
IGF1R, PCBP2, SPANXD, PLA2G4A, PLG, TAT, CCR5, MAPK8, CARD6, MYCN, GALC, P2RX1, PLEKHA1, IFIT1, FHL3, PSMG1, NTRK3, FGF1, BLZF1, ILK, ADAM23, DUSP11, ERN1, DDX5, P2RX2,
P2RX3, SQSTM1, COL16A1, INS, PDE4DIP, PDGFA, USH2A, MIR222, AURKA, ZSWIM5, ICAM1, ADK, APOE, XRCC5, KIF5B, CHI3L1, MDK, LGALS1, IFIT2, NMB, PDE4C, MMP28, TNFRSF10C, DUSP5, EEF2K,
BFAR, CARD10, IDO1, ROS1, SEPHS1, DNASE1L3, VCAN, BCL2L12, SIRPA, SFRP4, AGBL2, PPM1D, TCFL5, ACOT12, PPP1R12A, CCN1, ANGPT2, SERPINE2, FEN1, VCL, PTCH1, CHRNA1, LRP1B, NMBR, MYOG,
BCAR1, TYRO3, ST8SIA1, MT2A, HHIP, HPDL, CWC27, RSU1, PML, CCND2, PLK2, NSMAF, MT1E, CDK7, GNA12, SCN3B, CD4, SSBP3, INPPL1, COX6A1, AKT2, TNFRSF10A, STIP1, BACE1, MAPT,
CCN3, GADD45A, FBLN5, PRKCH, MARK4, DAP3, KIF23, CXCL3, DIS3L, PRNP, CHRM3, ITGA11, MX2, NTN4, DEDD, MMP21, JAK2, SMC4, SMO, PSMD1, GSK3B, EIF4EBP1, IGHV3-30, AKT3, HOXD10,
MYOD1, TNFRSF10B, CAV1, DKK1, LIG4, SIM2, CDC42, KLK15, MMP3, FNDC3B, OTX2, CARD17P, CD109, SYNJ2, GRPR, MAPK9, GSTA3, INSR, S1PR2, P2RX7, ZNF157, CNR1, TBXA2R, SLC26A11, FAP,
GRB2, VCAM1, RAD50, FNTA, HMGCS1, NDUFV2, DOHH, PHF3, PRDX3, SRR, CALM3, CALM2, ASPN, CALM1, IGFBP5, CHRNA4, CDH2, ULK3, SOX14, NUCLEOLIN, FOSL1, MLANA, ETS1, PSMB4, NF1,
SAMD3, PSEN1, ADM, NT5E, CTNNA1, CRK, PBXIP1, GFPT2, GHRH, PDE4A, NDUFA13, LHFPL5, MIF, F3, STAG2, COL18A1, ADGRE2, KNG1, AKR7A2, MIR15B, ADGRB3, RAP1B, UBE2J1, CAT, XBP1,
ZHX2, SPHK1, ARPP19, OVCA2, ZFX, ANXA2, MAGEC1, LGALS8, PTBP1, TUBG1, GSTA4, P2RX4, ADAM28, ATF1, CCND3, CTNNA3, TK1, PTPRB, NTN3, SEMA3D, FGFR1, HELZ, LGI2, DHCR7, CYP4F22,
GDI2, HK1, GSTA2, DCTN2, GSTA1, GPR162, IFNL2, PCGF2, BDP1, NPC2, MOSPD3, GCG, GNA15, NPC1L1, ADGRB2, GNA11, NECTIN3, MARCKS, ITGB5, GCN1, RELA, SMPD3, CKM, BCL3, KCNMA1,
TET3, MELK, CLDN1, NUMA1, PRKN, HLA-G, MMP7, SEPTIN7, CDK9, CLDN7, HCN2, HGFAC, CCL2, ENC1, IFNL1, BMP1, CREBZF, LRIG3, NDUFS4, CAST, ATP2A2, HMCN1, CCNG2, IRS1, F2RL1,
RRM1, AURKB, GNAS, RET, TP73, FDPS, MBD1, CEMIP, LGI4, HOXC11, SLC44A1, EMC10, SOD2, C9orf78, ACTG1, UBE4A, SHC1, MKNK2, NPC1, MRPS7, SEMA3A, NTF3, WNK2, SMPD2, SAMD9,
CH25H, TMSB10, AZU1, PHLPP1, PIK3CD, MAPK14, CXCL10, PSMA5, STARD6, CCR3, NAV3, IFNL3, CNMD, KIF14, MIR17, SDCBP, PPM1M, CKB, RASAL2, SPAST, CREB1, WNK4, OSM, EPHA5, PTK2B,
SLC35B2, SAA4, CNTFR, MGAT5, NOB1, LGI3, UNC5A, DNMT3A, DAB2, UPP1, MRPL12, PRPS1L1, CPT1C, PLPP3, HPRT1, LRP8, PIK3CB, MMP11, METTL13, RNF2, NGFR, HOXC6, MCRS1, IGFBP3, IFNA2,
GAPDH, PLD2, ZEB1, SLC29A2, ALOX12, ADORA3, FGF9, WNK3, TIGAR, DYNC1LI1, EFNA1, F11R, DES, LIN7A, DNM2, TPM1, CD3D, L1CAM, CBX7, MIR130B, IL1RN, RECQL, MX1, CNPY3, NEO1,
ZC3H12A, MCM2, PIAS3, ALDH1B1, BGLAP, NEK6, TPO, ARHGDIA, SUV39H1, ST3GAL3, SAG, CPN1, GCM1, SEMA3E, SLC29A1, HLA-B, TPM2, MYF5, ARNT, CDK20, TFR2, SCD, VRK2, FKBP1A, ERO1A,
TRPC3, ERAP2, PLEKHF1, ADAR, MTR, SLC44A2, CALU, PMEPA1, MN1, AGRP, GRM4, ADRA1D, PTHLH, ABCA1, PRMT1, UGCG, C5AR1, GPR183, PHYH, DCK, CASP2, API5, GPR39, STX8, MARK3,
DDB2, KIF11, LRP5, ICAM2, NKD2, DNAH8, CTAG2, USP18, GPR15, DDX21, IQGAP1, CD5, ANO1, BAGE2, SPTBN1, PKP2, TF, CUL5, RPL19, FUS, MMP19, C1S, CHKA, ABCA8, CHRNE,
ATF4, INPP4B, HBA1, P2RY12, HNF4A, DDX1, LASP1, MMP20, BRD4, CDKN2D, HSF2, NMT1, PNP, PLEK, RPL32, EEF2, PNKP, AKR1A1, SH2D1A, S100B, ELAVL1, ZFP36, S100A10, PLAA, ERCC1,
DGKZ, SLC29A4, CBL, CAPN2, LPAR4, ZFAT, GDNF, OLIG2, MAP2K2, BAK1, ASPM, ENTPD2, RPL10, QDPR, IL13RA1, NALF2, CSPG4, CACNA1S, MYF6, MT1A, TUB, CORO1C, PCNT, SMAD3, ADAM19,
DAPK3, TIMP3, PLCB3, NGB, RGS2, EIF2S1, KIF4A, HNRNPF, CHST1, KCNN3, CTSA, SPINT1, ARF6, DMBT1, CCL13, CSNK2A1, DECR1, F10, PIP, STRADA, WNK1, FSCN2, DAPK1, FUT4, PYGB,
PYGL, PARP3, NFKBIE, PYGM, HSPA14, DCTN1, AIRE, PCDH10, RYR1, MMP25, SMAD2, MYL2, HEPACAM, HOXD9, PRSS3, NACA3P, SUCLG2, FANCC, LTA, TNIP1, BDKRB1, ACTC1, HTATIP2, S100A6, GZMB,
TXNL1, MYBL2, PROS1, TACR2, TPGS2, RHBG, MPG, CDON, XPC, EIF6, RAPSN, EP400, CADM3, CDK2AP1, HOXA9, MCAT, BDKRB2, RAPGEF3, FAXDC2, MEF2D, RAPGEF4, TYR, LAP3, ADAM9, FFAR4,
MIR203A, NACA, SEPTIN3, TEN1, ASH2L, FANCA, FECH, CYSLTR1, SULT1A1, HAAO, CNN1, ELAVL4, MCM7, ADA, MOGS, C3AR1, CKMT1A, PDCL2, INPP5A, LIN9, GCSH, TRRAP, ATP2B1, DMPK, TCF12,
SGCA, SORL1, ZFY, IFT122, CD79A, AK1, TP53INP1, SLC38A5, CKMT2, S100A2, CA10, ARF5, PDE1A, BUB1B, MYLK, RHCG, SLC7A4, MAP2K1, ELAVL2, VAV2, PDE4B, CLU, TOP2B, E2F1, MAPK7,
MIRLET7D, RUVBL2, CRYZ, EWSR1, RGS3, RASSF1, CNTF, MGAM, FOXG1, BLVRB, CKMT1B, TMPO, PTMS, GNS, TMEM132D, F5, FANCD2, HEXIM1, FOXO1, PTGDS, PTPRG, MORF4, ANKRD2, SPARCL1, TRDN,
STC2, RAD21, APOA2, JUP, ICA1, EDNRB, GSR, AKR1B10, GUSB, PINX1, SMC1A, FEZ1, ADAM12, IMPA1, EIF2AK4, POU3F4, HSP90B1, APOC3, DAGLA, C1R, GHSR, CYP2C8, HDAC4, CTCFL, KHDRBS3,
GLI3, GRIN1, MAGEA3, MIR25, LPAR2, CCRL2, ENPEP, MMP12, MAPK1, NPY, ATP2A1, FGFR4, MIER1, RHAG, MLNR, TFAP2B, PLCG1, ACOT7, S1PR1, BMF, CCNDBP1, C1QB, PAX3, SERPINA3, CUX1,
CYP4A11, ABCC4, HHAT, SLC7A5, PLA2G10, PDZD4, TPMT, PLA2G6, FFAR1, PA2G4, SEMA3F, CIITA, DBT, TNFSF8, GRIA2, NRXN3, DAO, CD58, SAA2, LAMC1, PPT1, KLF8, ERCC4, PFKFB2, MT1F,
AURKC, HBA2, ADORA2B, HMMR, HPGD, MCM8, ACD, HSF1, LINS1, NKD1, TIAM1, LSP1, CEBPB, CCNH, GRIN3B, RAP1A, NTN1, RAN, EDNRA, KYNU, SPATA21, INPP5D, MPIG6B, GRIK4, LRPAP1,
WWOX, HMOX1, CUL4A, MIR214, DEK, PDCD5, ANG, AKAP13, MYCL, CHEK2, IL2RG, FOXM1, CAV2, ADAM22, FZD9, OTX1, EIF5A, MC1R, IDE, SERPINA5, HNRNPC, MIR19A, PIK3C2A, MTA2, DLAT,
IL1RAP, UGP2, LXN, NEDD9, CALCOCO2, PMEL, KMO, ANXA7, CSTA, ELN, CBR3, KHSRP, AASDHPPT, DLD, PTBP2, KDM1A, INSM1, IGFBP4, SERPIND1, ARF1, ENDOG, RIGI, CIDEB, OTP, PRMT2,
IRF2, FOXQ1, PLAUR, ADCY8, KLHL2, CCR8, ACTB, MST1R, NME3, NME4, HEATR6, DAAM1, ASIC1, MIR185, EDN2, FABP4, ERBB3, HBP1, GCLM, NCSTN, IL33R, FERMT2, SRGN, CADM1, CD55,
CXCR4, PTPRJ, EFNB3, TGS1, CBS, FCN3, GLS2, BRDT, BUB3, DNMT3L, TUBA1A, SERPINB1, SRSF5, AMOT, HTR1B, PLXNA4, KLK7, ALB, DMD, RHD, SSTR4, CYTH1, DCN, DAP, TBP,
ID4, PFN4, CD163, GTF2I, JAG1, WNT7A, HDAC8, TFPI, SLC16A8, IRF9, GLUD1, ABCC2, SLC1A3, LOXL2, AHNAK, GLUL, ROCK1P1, UTS2, STYK1, FCN2, GNRH2, MT1X, SLC46A1, EDN3, CIP2A,
CD74, F8, SLC16A1, PKD1, SCG5, ANPEP, ADGRG1, GNAQ, VEGFB, DAZL, ATF3, GLO1, PLA2G2A, MASP1, HNRNPAB, MLC1, CTNNB1, PKD1P6, NPS, BUB1, NFKBIB, GRIN2D, OXA1L, FGD1, ESM1,
USP2, MXI1, GML, NHS, FERMT1, GZMM, BBS1, LGALS7, AXL, PDSS1, RNASE3, AREG, SSTR3, RAD51B, AKR1C3, MYEF2, IRF1, MAP2K3, KDR, IDH2, HMGB1, SLC7A11, CAV3, LIFR, SMPD1,
SPTLC2

Set: brain cancer cell
Cancer cell of the central information processing center of the body. Tumors in the brain can be malignant or benign, and can occur at any age. Only malignant tumors are cancerous. Primary brain tumors cancer initially forms in the brain tissue. Secondary brain tumors cancers are cancers that have spread to the brain tissue (metastasized) from elsewhere in the body. Secondary brain cancer is named for the organ or tissue in which the cancer begins, such as lung cancer with secondary brain metastasis. (BRENDA Tissue and Enzyme Source Ontology, BTO_0001573)
